Organism: Caenorhabditis elegans
Source: WormEnrichr library GO Biological Process GeneRIF
Set type: genes linked to the term through PubMed papers that mention both

Genes (12):
tba-1, hlh-16, dlk-1, mls-2, hlh-17, unc-40, unc-61, unc-59, madd-4, rpm-1, vab-3, unc-73

Gene set: regulation of axon extension (GO:0030516)
